HOMOSALATE
Homo sapiens, Probes & Drugs

Targets (6):
- ALDH1A1 (aldehyde dehydrogenase 1 family member A1): biochemical pActivity 4.45
- AR (androgen receptor): antagonist
- CYP3A4 (cytochrome P450 family 3 subfamily A member 4): biochemical pActivity 4.4
- LEF: biochemical pActivity 4.7
- LMNA (lamin A/C): biochemical pActivity 4.45
- PGR (progesterone receptor): antagonist
